# hsa-miR-582-5p

Organism: Homo sapiens
Source: Harmonizome dataset TargetScan Predicted Nonconserved microRNA Targets
Set type: microRNA
Association: target gene-microRNA associations predicted using nonconserved miRNA seed sequences
Measurement: association by computational motif search

Genes (446):
NIF3L1 CFAP299 ZNF354A ARHGAP10 CD1B OR4N4 KIAA1586 CSTL1 ZNF655 OVGP1 MAGEC1 PLA2G12A CAND1 NF1 LTO1 MRC1 ZNF624 SST GLCE ZNF627 PRDM12 GOLT1B NDUFAF4 HYKK BTAF1
LRIF1 FUNDC1 GIMAP2 RPS29 ATXN7L1 COL5A1 ZNF12 KRTAP13-1 MAP3K7 SLC4A5 SAP30BP SMC4 CTH NAE1 CLDN16 NR1D2 IL20RA ANAPC7 RNF135 ANKRD44 CYP4V2 PABPC5 GCLC KL ACE
APPL2 NKX3-2 TAF1A FAN1 ANKRD1 TRIM36 ZNF407 ARIH2 RAB9B ALG10B TNFAIP1 MPZL2 COL5A2 NFE2L2 RGPD5 DGKG TANK ABHD5 NUP160 TIMM23 TMBIM4 SART1 TTN ESR2 SYCE1
SRD5A2 DPP8 TES NAA16 CCL11 CDC40 GPR34 TVP23C RETREG1 TREML2 SLC25A4 FAM218A TBC1D2B SCG3 TNFRSF8 RGPD4 CYFIP1 CLEC2B IFT54 GCC2 UBA5 SNX20 TRIM22 TRIQK STK38
ITGA2 BLZF1 RYR2 TVP23B MEAK7 PRKCE ETV7 IL33 MED21 NGLY1 ARMC1 PPP3R1 UQCRH CFAP251 HOMEZ WRAP73 CXCL2 SREK1IP1 PDCD6 UQCRHL HDIP1 RAB33B CHN2 RHOD EID2
RB1 SPIDR ELP1 RTN4 BCL10 C8orf88 COLGALT2 MPP7 RASGRP1 CREB1 CCPG1 FAABTP MFAP3L PRKACB NSRP1 ZNF439 CLEC2D ARHGEF38 STK3 RGPD8 TYRP1 CD2BP2 RGPD6 LUC7L2 SLC16A10
KMT2E CRISP3 SLC44A1 PKP2 SNX16 AGTPBP1 BOLL PBK NOX1 MIB1 MRPL16 ENOSF1 CLTA ZNF415 FOXP1 RGS7 ZNF681 MYCBP BAZ1A ELF1 ABHD10 PCDHA9 FAM13B CD40LG HIGD2A
NKTR IL15 MAB21L1 ATP10D RBBP9 CRISPLD1 CEP55 MTMR9 KMT5B MFSD11 FPGT DENND4C TMEM177 PDCD2 GASK1A ATP9A GSDME FAM228A PACRGL PIK3R4 IRF1 GFPT1 TMOD3 KCNIP4 SHCBP1
ABHD17B ARGFX DEPDC7 PSG7 PRELID2 IKZF2 ODF2 EXPH5 PHF19 PSG1 LIAS BICC1 KLC1 PIK3AP1 TERF2 TYW3 CAPZA2 SYNPR ITGA9 ZNF649 WDR33 FBXO36 PTPRK PTTG1IP SULF2
SNX10 HNRNPH3 CCL20 WDR20 LAGE3 DYNC2LI1 NR3C1 PLEKHG6 FTSJ1 FUT9 DTL ZNF781 HGF OSBPL6 PSG4 ALS2 THAP5 HPGD CDO1 MS4A3 C5orf15 YAF2 LSM14A FMO1 DSG3
QSER1 TCTN1 TLL1 NAALADL2 NSF CBFB SYDE2 PPIP5K2 GNAT1 TASOR USP13 SLC25A21 GABRR1 CH25H SOWAHC NT5DC3 CBLN3 WTAP VMA21 GOLGA6L10 CRISP2 PARP2 VIRMA ARHGAP12 LINC03122
KGD4 PRMT2 ZNRF2 UCHL3 NUPR2 DELE1 CIMIP6 SCO1 TXNDC17 LAPTM4B S100Z RFC1 PSMD5 PSG8 TTC23 TLX2 FGF12 PTPN2 F2R SDHD CREM MXD1 CLCA2 HSPA14 KLHDC8A
CKAP2 ARHGAP42 KCNC2 IFIT2 ANKS1A UCK1 CLEC7A MRPS23 PIGA FAM209A THSD7B CEP43 SLC35F2 IMPG2 PDCL TBC1D30 VGLL1 GOLGA8A PSPH HSD11B1 GCFC2 GLI3 FAM209B SNAPC3 DDHD2
CDK6 DENND1B TSLIG2 MSMO1 LOC154872 ZIK1 MYO5A ACACA B3GALT2 CILP WASF2 ROBO2 MTHFD2L WFDC12 SLC2A13 CCSER2 NOA1 GNB1 GHRL ATG4C TSPAN3 RPAP3 CYP39A1 EME1 CD3E
GIN1 ZNF280B MAP6D1 CEP126 RNF139 FRYL DMRT2 CD200R1 XYLB FGF2 MASTL PRSS23 FERMT2 BNIP2 CEP83 OTUD1 CHMP4B PIGK GORAB SRR ETS2 SLC6A2 LPCAT2 BCAS1 ANGPTL5
SGIP1 PAN2 C17orf78 WNT2 CLPX DTWD2 SLC22A10 WDR37 ERO1A KCNQ5 ACSL4 APH1A PGRMC2 PARD6B CSTF1 COL8A2 YPEL2 RPF1 SPAST ART3 HS2ST1 TRIP11 IL2RB ARHGAP25 NEFL
CDH12 NOXRED1 EFR3A SYNJ2BP E2F7 RPIA MESP1 PIK3C2A RELL1 C1orf52 ARHGAP29 SMYD1 TNFRSF21 ADAM29 PEG3 DYTN APOF ITGB3 GPR17 PLCH1 ARHGAP11A AKAP1 GOLGA8B CNN3 CAPRIN2
CCNC BCLAF1 POF1B TTC3 SCN1A USP6NL RBMS3 BET1 UGT2A1 FMR1 RPL38 KLHL13 UGT2A2 RASA1 MCUR1 CRBN NEUROD6 CCSER1 ZBTB41 ADCY10 PDPN

Link: http://www.targetscan.org/cgi-bin/targetscan/vert_70/targetscan.cgi?mirg=hsa-miR-582-5p
